protein kinase B signaling (GO:0043491)
Drosophila melanogaster, FlyEnrichr library GO Biological Process GeneRIF

Set type: genes linked to the term through PubMed papers that mention both

Genes (15):
fkh, Akt, CycG, mTor, drpr, Lrrk, bchs, InR, Egfr, Atg5, sgg, wrd, Atg7, foxo, cnc
